Gene list: 928 MEL
Species: Homo sapiens
Database: Harmonizome dataset Klijn et al., Nat. Biotechnol., 2015 Cell Line Gene CNV Profiles
Description: cell line derived from skin (Klijn et al., Nat. Biotechnol., 2015)
Set type: cell line
Association: gene-cell line associations by copy number variation of gene across cell lines
Measurement: copy number variation by microarray

High copy number (1639):
PSTPIP1, PVALB, SULT4A1, KIAA0930, NCF4, TMPRSS6, IL2RB, KCTD17, CSF2RB, MIR3201, HDAC10, PHF21B, EFCAB6-AS1, MIR1249, MAPK12, MAPK11, LL22NC01-81G9.3, BIK, IFT27, MCAT, PLXNB2, DENND6B, TXN2, TST, MPST,
CIMIP4, TSPO, MRPL42P5, TUBGCP6, INPP5J, PPP6R2, LINC00898, PACSIN2, MIR4764, TTLL1, C1QTNF6, CCDC134, MYH9, SEPTIN3, SREBF2, ADM2, MIOX, SBF1, PHETA1, SMIM45, MIR33A, SHISA8, CENPM, TNFRSF13C, MIR378I,
ATP10A, SMTN, PLA2G3, LOC100506679, RAC2, NUP50, SLC5A1, SSTR3, LOC100652925, SELENOM, RTL6, CCDC32, NAGA, PHETA2, SMDT1, NDUFA6, LOC90834, BRD1, NDUFA6-DT, LINC01310, LOC339685, TTLL12, CHST14, IVD, KNSTRN,
BAHD1, TCF20, PARVB, PNPLA5, DRG1, EIF4ENIF1, MORC2, RNU6-28P, LOC100506737, TUG1, PRR5, CYP2D7, PLA2G4F, SYN3, WBP2NL, SFI1, SELENOO, LOC100130899, SACK1F, UPK3A, SLC5A4, NUP50-DT, SCUBE1, DUOX1, MIR3928,
SHF, PPARA, SPTBN5, SAMM50, C22orf42, AP1B1P1, RNF185, LIMK2, PIK3IP1, PATZ1, MGC15705, LINC01521, CYTH4, OGFRP1, RFPL2, MIR4310, MIR3667HG, PKDREJ, DEPDC5, FBLN1, PRR14L, LINC00207, CYP2D6, OSBP2, ARFGAP3,
PLA2G4D, ZFYVE19, DISP2, PNPLA3, SUN2, SIRAL2, YWHAH, YWHAH-AS1, KLF13, GTPBP1, DNAL4, NPTXR, CDPF1, PHGR1, CCDC9B, TRABD, INAFM2, MIR3200, ELFN2, TTC38, FAM227A, APOL1, CBY1, JOSD1, TOMM22,
MORC2-AS1, DUSP18, SLC28A2, PLCB2, ANKRD63, CBX6, PAK6, CACNA1I, LINC00229, LOC100289090, BUB1B, MFNG, CARD10, EHD4, RNU12, CYB5R3, POLDIP3, RRP7BP, APOL5, A4GALT, LOC283710, LHFPL7, BMF, LOC100506271, PISD,
SERHL2, PICK1, PLA2G4E, ZBED4, MB, FBXO7, UBE2CP4, PAK6-AS1, TAB1, LOC100506472, RIBC2, ATP5MGL, FBRSL1, BAIAP2L2, DMC1, LOC100506544, PRR34-AS1, PRR34, LINC00899, TNRC6B, SLC16A8, L3MBTL2, MIR4715, MAFF, PANX2,
CHADL, DDX17, TMEM184B, PLA2G6, NIPSNAP1, THOC5, MIEF1, ATF4, RPS19BP1, NEFH, SGSM3, ADGRD1, KDELR3, MGAT3, ADSL, FZD10-AS1, FZD10, NF2, MN1, ASCC2, ZC3H7B, ALG12, CCDC157, APOL2, KIAA1656,
TBC1D10A, SF3A1, PDGFB, PPP1R14D, LOC100130238, SLC35E4, SMC1B, RANGAP1, MYO18B, MIRLET7BHG, APOBEC3F, MIRLET7A3, MIRLET7B, MIR4763, MIR3619, TIMP3, CASTOR1, RNF215, RFPL1S, RFPL1, APOL6, LOC100128531, MTMR3, KIAA1671, TCN2,
HMGXB4, APOBEC3A, PES1, SEC14L4, ISX, LOC730668, CSNK1E, SEC14L6, GAL3ST1, UQCR10, APOBEC3D, WNT7B, OSM, KREMEN1, GALNT9, LIF, ULK1, KCNJ4, POLR2M, SQOR, TOM1, TEF, SRP14-DT, CHAC1, LOC100190940,
DLL4, HORMAD2, LINC01257, LOC100128840, SEC14L2, MMP17, MTFP1, SGSM1, RHOV, CGB8, CGB7, CGB1, CGB2, SNAR-G1, SNAR-G2, CGB5, LOC400927, NFAM1, ZMAT5, SDC4P, SEC14L3, AP1B1, APOBEC3B, KCNA7, SNRNP70,
NTF4, ZNRF3-AS1, LINC02694, MIR3653, SNORD125, LOC338797, GCOM1, CABP7, HMOX1, SFSWAP, TPST2, APOBEC3C, LOC100507657, SPINT1, MIR3909, MCM5, LOC646513, CRYBB3, RASL10A, VPS18, CRYBB2, MIAT, LOC100128002, CGB3, LHB,
RUVBL2, GYS1, FTL, BAX, GSTTP2, DHDH, PPFIA3, APOL4, LIN7B, C19orf73, C22orf31, EWSR1, RHBDD3, CABIN1, GAS2L1, HPS4, CRELD2, APOL3, TMCO5B, RASD2, HRC, ERICH3, LOC391322, GSTT1, GSTT4,
ASPHD2, UPB1, CGNL1, TFIP11, LOC100507599, SRRD, MIR548J, SUSD2, LOC100652894, GRAP2, CRYZ, LINC01234, TYW3, LOC100506114, MYBPC2, EMC10, GARIN5A, CRYBB1, CRYBA4, JOSD2, TULP2, PPP1R15A, GSTT2, NUCB1, TAFA5,
EMID1, SPECC1L, APOBEC3G, SERHL, MIF, DDT, DDTL, GGT5, GSTT2B, POM121L9P, MIF-AS1, SEZ6L, PLEKHA4, GUCD1, POM121L1P, GGTLC2, LIG1, SNRPD3, PPM1N, RTN2, CHRNB4, ASPDH, SEMA7A, NAP1L1, PLA2G4C,
PIM3, LOC145837, LOC100652871, SLC2A11, MIR1266, SYT3, ZNF70, ADORA2A-AS1, ADORA2A, LINC01311, SLC25A1, SNAR-F, LRRC4B, GPR32, LOC100652897, ACTC1, MINAR1, LOC100128979, FOSB, ISLR2, FBXW4P1, GOLGA6A, LOC732265, LOC283731, CA12,
VASP, ERCC1, POLR1G, MYO5C, TPM1, MIR642B, MIR642A, TGFB1, LOC440292, GIPR, GSC2, TSSK2, ESS2, MIR617, STRA6, ISLR, EFCAB12, SNORA7B, RPL32P3, PPP1R13L, CHCHD10, C22orf15, MMP11, MBD4, VPREB3,
SMARCB1, PML, DERL3, LOC646938, ADAMTS7, RSPH6A, C19orf81, RGL4, SNRPD2, QPCTL, SHANK1, MIR330, EML2-AS1, EML2, MIR650, GUSBP11, APH1B, LOC388882, PHLDA1, LOC645752, DMWD, DMPK, IGLL5, IGLC1, LOC388553,
FBXO46, SIX5, GNB5, CTSH, UBL7, UBL7-DT, LACTB, RPS27L, RAB8B, OPA3, CYP2F1, LRRC75B, CHRNA3, CCDC97, STOML1, MIR618, PAQR5, PPP5C, B9D2, CIB2, BCKDHA, HS2ST1, EWSAT1, EXOSC5, TMEM91,
SYMPK, SELENOF, IDH3A, CLTCL1, GPR4, BCL2L10, MIR4699, CYP19A1, HIF3A, LINC01140, MIR4513, CSK, CYP1A2, CCDC33, CLEC11A, LOC100507377, CECR2, IRF2BP1, MYPOP, CHRNA5, PSMA4, HYKK, LOC145694, PLA2G4B, IREB2,
DGCR2, NOX5, CYP11A1, KIF23, RPLP1, LOC729739, CLK3, ARID3B, CYP2A13, LMAN1L, GGT1, RRP7A, CPLX3, ADA2, ULK3, PIWIL3, PODXL2, MCM2, TPRA1, SLC25A18, LOC253044, IL17REL, FUT1, STARD5, ERCC2,
MIR4713, FGF21, EDC3, KLC3, MIR4311, MORF4L1, AXL, BCRP3, POM121L10P, ZDHHC8BP, LINC00528, CYP2S1, LOC100652901, LRP5L, NANOS2, IL16, GLIPR1L2, IL17RA, CAPS2, HDHD5-AS1, FAM81A, TMEM121B, CYP1A1, HDHD5, TOP1P2,
CRYBB2P1, GEMIN7, ZNF296, HNRNPUL1, CLASRP, IFT122, TM6SF1, CECR3, TIPE3, MIR3198-1, HSD17B14, PPP1R37, PARP16, RNU5A-1, RNU5B-1, H1-8, ACSBG1, DGCR11, RHO, ABTB1, LOC729911, SCAMP2, IGDCC3, GLIPR1L1, GLCE,
RASGRF1, FOXA3, SH3GLB1, EVI5, BTBD8, GLMN, RPAP2, DRICH1, MIR184, HDGFL3, GTSE1-DT, BID, IGLL3P, TBC1D21, DGCR5, DAPK2, LOXL1, LOXL1-AS1, CEMIP, GFI1, SLC27A2, CCN1, FAM219B, MPI, CTH,
SLC44A5, CKM, IGLL1, SIGLEC8, CES5AP1, C1orf146, TMC3, PLXND1, COX5A, BNC1, IGDCC4, ABCA4, EPHX4, CCDC8, BCAT2, ODF2L, DGCR6, PRODH, RELB, SLC44A3, ANKRD34C, APOC4-APOC2, APOC4, INSYN1, BRDT,
NOVA2, CLCA3P, IGFL1, CCDC61, NKPD1, LPAR3, HOMER2, CECR7, DNAJA4, TRAPPC6A, WHAMM, MESD, LOC100506530, MIR4515, RAMAC, C15orf40, BTBD1, LINC00593, MARK4, LMO4, LOC729970, APOC1, APOC1P1, LINC01364, CNN3,
PRMT2IP, RPP25, APOE, TMED3, SCAMP5, PPCDC, SKIC8, CRABP1, GAB4, KLHL25, CLPTM1, CLCA2, ALG14, SNORD21, TUSC7, APOC2, TLNRD1, MIR4514, LOC100287576, DKFZP434J0226, BLOC1S3, LOC283692, CLCA4, AP3B2, LOC283693,
RPL5, LOC338963, LOC100286925, FSD2, SCARNA15, SNHG21, PNMA8A, PPM1F, GOLGA6D, GOLGA6C, MIR549A, TOP3B, RPF1, GNG5, FLJ31662, MIR1276, MIR769, MIR378G, MEX3B, PGLYRP1, ARNT2, NECTIN2, CEACAM18, THAP2, MIR422A,
SNORA66, DIPK1A, SMAD6, CLCA1, ZFC3H1, TOMM40, KRR1, GLIPR1, SIGLEC12, PRAMENP, LOC100128714, LIN7A, DNASE2B, EXOC3L2, SAMD13, TPH2, CPEB1, GOLGA2P10, LOC727751, RPS17, GOLGA6L9, GOLGA6L4, UBE2Q2P2, GOLGA6L10, ADAMTSL3,
TSPAN3, SSX2IP, IGFL3, IGFL2, TGFBR3, ZFAND6, FAABTP, TLCD4, LOC400706, DDAH1, CFAP161, KALRN, BCL2A1, ZNHIT6, ST20-AS1, PRKACB, UOX, SH3GL3, LARGE1, AKAP13, LINC01555, LINC01349, TBC1D15, VCAM1, RAB21,
MRS2P2, SPATA1, CTBS, IGFL4, HSFY1P1, LOC100132240, HSP90B3P, CDC7, BCAM, COL24A1, C1orf52, LOC646626, LOC100129046, EFL1, BCL10, ZNF175, SIGLEC6, RHCG, HFM1, ADAMTS7P1, MTHFS, ST20, ST20-MTHFS, EXTL2, LINC00927,
CD177, PRR5-ARHGAP8, LIPC, EFL1P1, TRPM4, PLPPR5, MIR548AP, SAXO2, SEC11A, SLC30A7, LGR5, FURIN, CEACAM3, MIR760, MIR4531, PVR, TTLL7, CT62, FAH, ZSCAN2, SCAND2P, WDR73, CEACAM5, PRG1, PSG4,
PSG5, CEACAM7, UPK1B, LOC100129620, DNTTIP2, EFCAB6, PLA1A, DPH5, GCLM, LOC149351, ZNF644, F3, NMB, ABCD3, LRRC49, COX17, POPDC2, HAPLN3, BARHL2, TRHDE-AS1, PLPPR4, CEACAM19, LINC00933, B4GALT4, UBE2Q2P1,
CEACAM4, CFAP91, ACAN, LRRC8D, ADPRH, LILRA4, GOLGA6L5P, LOC642423, DNM1P41, GOLGA2P7, LOC440300, UBE2Q2P16, ARHGAP29, ZNF592, TEX55, LAIR1, ABHD17C, SRPRB, ARVCF, ALPK3, LRRC8C-DT, PDIA5, BCL3, CORO2B, IGSF23,
LRRC8B, LARP6, SIGLEC5, ITGB5, MIR3174, SLC28A1, GEMIN8P4, ZNF326, CBLC, S1PR1, ZNF710, CEACAM16, PSG2, MIR3618, MIR1306, MIR99B, MIRLET7E, COMT, MIR125A, SPACA6, MIR4761, RYR3, BOC, LOC100505940, THAP10,
CEACAM6, IDH2, GDPGP1, TANGO2, TTLL13, CIB1, TF, FPR2, BCAR3, MIR185, RAB6B, ACSS3, SEMA4B, NGRN, LYPD5, NTRK3, HAS1, GBP5, GBP1P1, GBP6, UMPS, RTL10, SEMA5B, TXNRD2, LRRC8C,
GNB1L, PSG9, TSPAN8, C3orf36, LILRA5, FPR3, TBX1, PDE8A, MIR544B, LOC284344, FPR1, LILRA3, LINC00636, LINC00635, LILRB2, SMG9, IRGC, DGCR8, SLCO2A1, KCNN4, SEPTIN5, SEPT5-GP1BB, GP1BB, SIGLEC14, ZNF774,
GABARAPL3, LILRB5, PARVG, MIR4752, TRMT2A, CLSTN2, OBSCN, ALG1L2, CDV3, ARVP6125, FOXL2NB, FOXL2, RANBP1, AQP9, GAP43, MUC13, CD200R1L, CEACAM22P, TOPBP1, CEACAM20, SPSB4, H3-4, TRIM17, TRIM11, CSRP1,
PRR23A, PRR23B, PRR23C, LRRC74BNL, ZDHHC8, LOC100129297, P2RX6, TRH, PLXNA2, CNOT2, THAP7, THAP7-AS1, LZTR1, IBA57, GUK1, GJC2, BPESC1, CRKL, TMEM108, COL6A4P2, SLC7A4, MIR649, LOC100129550, BFSP2, AIFM3,
PTPRR, FAM86HP, NFASC, CLDN18, LOC100507210, BPIFC, ZNF180, RNF187, DUOXA1, RPS10P7, MIR3620, C1orf35, MRPL55, ARF1, MEI1, PHLDA3, COPB2, CCT2, MIR3913-2, MIR3913-1, AMOTL2, MRPS22, NMNAT3, RBP2, FRS2,
LOC100507291, HEG1, H2BC26, H2AC25, MIR4666A, TNNI1, IFNL2, IFNL3, LOC100506571, LOC388849, SHISA4, RBP1, LRRC10, UTP25, RIMBP2, PXYLP1, ZNF229, BEST3, KIF21B, HCN4, PAK4, WNT3A, SYCN, NCCRP1, LMOD1,
LAD1, OPTC, RYK, BTG2-DT, BTG2, TNNT2, BTNL10P, PRELP, GOLGA6L3P, PKP1, RASSF5, PISRT1, TMUB1, FASTK, SLC4A2, ACP7, CACNA1S, PIGR, FMOD, FCMR, CYP2B6, CDK5, DGAT2L7P, LINC01353, AGAP3,
RAB3IP, ASIC3, EPHB4, MYRFL, PROX1-AS1, RTN4R, RUMY1, INAVA, SLC26A9, AVPR1B, PLOD3, ZAN, TMEM9, ABCB8, RHEX, IL24, ANAPC13, CTSE, CHIT1, MIR4788, SLC12A9, PPFIA4, MYOG, FCAMR, LYZ,
KCNMB4, MOGAT3, CD34, PGBD5, ETNK2, PROX1, HHAT, ARHGAP8, TRIP6, LINC00628, ZNHIT1, MYBPH, ADORA1, CHI3L1, KISS1, REN, LINC00538, FBXO27, EPO, POP7, LOC100505650, RNPEP, GOLT1A, GIGYF1, DISC2,
PLEKHA6, GALNT2, PLXNA4, YEATS4, G0S2, ARHGAP31, LOC728728, MIR1286, MIR5191, C1orf74, BATF3, MEGF11, ATG9B, SMAD3, IKBKE, TLR5, LOC100509303, CAMK1G, ELF3, LINC00896, CLDN15, LOC284865, CFAP47, IRF6, LILRA6,
C1orf116, SRRT, TRAF3IP3, NAT16, DNAJC17, TIMM17A, IKBKE-AS1, GLDN, KDM5B, XKR3, EIF2D, MUC3A, MIR5008, WNT9A, MAGEB16, PCAT6, SLC45A3, MGAT4EP, MAGEB10, IL20, MIR4260, LAMB3, PSEN2, LOC284581, FIS1,
SPIB, LOC100507330, PTPRB, LOC148709, LOC100289473, TMEM47, GNB2, UFSP1, ACHE, BRINP2, FSAF1, ELK4, PM20D1, ASB10, PCOLCE, PCOLCE-AS1, FBXO24, RGS8, TFR2, MOSPD3, ACTL6B, DRC11L, MUC3B, GBX1, CUX1,
MAPKAPK2, PPP4R3C, TRIM56, GARIN4, VGF, MUC12, LOC284648, RD3, MIR3915, DCAF8L2, MIR548F5, GPR137B, IGFN1, DCAF8L1, FAM47B, AP1S1, SERPINE1, VENTXP1, MUC17, LRCH4, MIR4666B, MIR1182, FAM89A, ZNF862, COL26A1,
GLUL, TEDDM1, NENF, TRIM67, SIRPG, SAP25, COQ8A, MIR205HG, LINC00926, LINC00272, AGFG2, DYRK3, FOXRED2, IL10, SUSD4, MIR205, RGSL1, FAM47A, IFT22, HSD11B1, TMEM63A, MIR4653, CAPN9, SOX13, TOB2,
C1orf198, KCNH2, IL20RB, RABIF, TNR, HLX, SNX7, GRIP1, H3-3A, STUM, TTC13, MAGEB6, MAGEB5, MAGEB18, RGS16, IL19, AGT, LEFTY1, NOS3, ZNF672, ZNF692, ATF3, ARV1, RNASEL, ATP6V0E2,
SMYD2, ATP6V0E2-AS1, ITPKB, MIR3124, ITPKB-IT1, SH3BP5L, SIRPB1, YOD1, ABCF2, SLC60A1, LOC646730, SIPA1L2, ACTN2, BPIFB1, ATP5MF, FTHL17, GYG2P1, ROBO2, CPSF4, ATP5MF-PTCD1, LINC01347, LINC00303, NR0B1, LOC149373, NSL1,
GRK7, TBXAS1, LPGAT1, CCDC185, HDC, TAB3, RNF7, MTR, MIR1298, IER5, CUX2, JMJD7-PLA2G4B, CCL24, EPHB3, LINC00689, MIR93, MIR106B, MCM7, MIR25, CNPY4, TAF6, AP4M1, MBLAC1, FAM47C, SIRPB2,
CHPF2, LEFTY2, PYCR2, NDUFB2, COPS6, MAGEB2, MAGEB3, MAGEB1, MAGEB4, MIR4767, PACC1, POF1B, ZNF711, MIR1911, QSOX1, SDE2, SNORA35, MIR1912, MIR764, MIR1264, GAL3ST4, GPC2, MIR4677, DRC8, GSTK1,
SLC9A9-AS1, MYL10, MIR671, SMARCD3, TMEM139, MR1, FLNC, IL1RAPL1, CCL26, CAPN8, LAMTOR4, MIR4658, TRAPPC14, PPP1R35, HTR2C, SPACDR, NYAP1, TSC22D4, CDC42EP1, ZNF789, SIRPD, PTCD1, BUD31, KIAA0040, WDR86,
CASP2, ZKSCAN5, TNNI3K, ADCK2, MCOLN2, MID1IP1, GLRA2, PPP2R5A, PRRG1, LYPD4, MICAL3, NDUFB2-AS1, ZNF394, COG2, SNORA16B, NEK2, MEPCE, FLJ23867, SH3BGRL, NLGN4X, DCAF12L1, CNIH3, HMGN5, TRPV5, NOL4L,
SOFU1, CXXC1P1, SLC30A1, MIR135B, TRPV6, C1orf21, SH2B2, DCAF12L2, LINC01007, MIR448, MIR548M, PDAP1, MIR3907, APOOL, NSFL1C, FLJ40288, TSPAN7, ATP6V1F, DENND2A, CRYGN, ZNF81, PHKA2-AS1, TLCD4-RWDD3, KLHL4, BPIFA2,
PFKFB2, PABPC5, CDKL5, PRKAG2, FANCB, PHKA2, ZBTB18, CDK5RAP1, SNTA1, SCML2, PIP, TAS2R39, BPIFA3, BPIFA1, BPIFA4P, KEL, MOSPD2, GEMIN8, BCOR, ZNF630, XK, LANCL3, BCR, LHX4, PGBD2,
CHM, SPACA5, ZNF3, ITGA11, EPHX1, ACBD3, VCX3B, MIR361, PMS2P1, PILRB, PRR32, PILRA, ANOS1, LOC339529, H2AP, MIR548AJ2, ADGRG2, KLRG2, DDX53, NAP1L3, SYTL5, SSPOP, RS1, CCDC136, BRWD3,
BRAF, UXT-AS1, LOC100129148, POLA1, ZNF182, WDR86-AS1, PPEF1, SCARNA23, MIXL1, XRCC6P5, SATL1, BEND2, MIR4770, DACH2, LOC440742, LOC100630923, LOC284578, FAM9B, LINC01281, PRKRIP1, SSX6P, STAG3, FAM9A, LOC100130705, CLEC2L,
ZCWPW1, POU3F4, HIRA, AGK, LOC100129520, GPR174, ARX, SPDYE3, FAM133A, LUC7L2, PDHA1, MIR3937, PUDP, ACOT9, DYNLT3, OR9A2, CASTOR3P, TATDN3, CYBB, EPHB6, ZSCAN21, MIR548O, CBLL2, HIPK2, PHEX,
PHEX-AS1, STS, LOC100289561, RPGR, UXT, GPR37L1, KRABD3, NHS, ZYX, OTC, STX6, MIR1321, MIR1587, LAMC2, SRPX, EIF1AX, RGL1, SCARNA9L, RAI2, MAOB, ABCB7, PARP12, SPDYE6, PCYT1B, ATP6AP2,
ELK1, MAP3K15, CYLC1, SPACA5B, PTCHD1-AS, CNTNAP2, ZNF467, PQBP1, TIMM17B, MIRLET7F2, MIR98, INSIG1, SLC35A2, ORAI2, CPXCR1, MIR4768, TIMP1, MIR4769, ARAF, NDP, CLCN1, LINC01699, PDK3, PVRIG, BROX,
PTPN7, VCX2, SYN1, HHIPL2, RPS6KA6, OR6V1, OR6W1P, IL13RA2, UBE2DNL, CLEC20A, HCCS, CFP, FAM163A, MAP7D2, LOC729609, BCLAF3, MIR23C, PTCHD1, FAM177B, USP9X, ITM2A, CR2, MAGEB17, GRPR, SAT1,
ZNF41, NR5A2, MAOA, APOO, PRDX4, AIDA, PIM2, LOC100132831, FMC1, ALKBH4, HUWE1, FAM9C, MID1, TMSB4X, CXorf58, KLHL15, ZFX, MPC1L, CXorf38, EIF2S3, EFCAB8, ZKSCAN1, DEGS1, RPA4, GRIPAP1,
KCND1, OTUD5, LINC01560, XAGE3, AP1S2, ZNF157, SNORA11C, PTPRVP, ARL8A, MIR4285, MED14, C4BPB, ZRSR2, ZFX-AS1
